autosomal recessive autoinflammation, panniculitis, and dermatosis syndrome
Danio rerio, Alliance of Genome Resources disease annotations

An autoinflammation, panniculitis, and dermatosis syndrome characterized by neonatal onset of recurrent fever, erythematous rash with painful nodules, painful joints, and lipodystrophy and has material basis in homozygous or compound heterozygous loss-of-function mutation in the OTULIN gene on chromosome 5p15.

Identifier: DOID:0080163
Synonyms: AIPDS; AIPDSB; infantile-onset periodic fever-panniculitis-dermatosis syndrome; ORAS; OTULIN-autoinflammatory syndrome; OTULIN-related autoinflammatory syndrome
Parent terms: is a autosomal recessive disease; is a autoinflammation, panniculitis, and dermatosis syndrome; is a Hereditary Autoinflammatory Diseases
Evidence codes: IEA electronic annotation

Associated genes (2):
- otulina (OTU deubiquitinase with linear linkage specificity a): implicated via orthology, IEA based on OTULIN (Hsa)
- otulinb (OTU deubiquitinase with linear linkage specificity b): implicated via orthology, IEA based on OTULIN (Hsa)
